CRTAP (Homo sapiens): relations recorded in curated interaction databases

CRTAP interacts with ACTR2 (BioGRID) [PMID 22863883]; ADAD2 (BioGRID) [PMID 33961781]; AHDC1 (BioGRID) [PMID 33961781]; AJUBA (BioGRID) [PMID 33961781]; ALX3 (IntAct/BioGRID) [PMID 28514442, 33961781]; ARMC9 (BioGRID) [PMID 22863883]; C1QTNF9B (BioGRID) [PMID 33961781]; CBFA2T3 (BioGRID) [PMID 33961781]; CBL (BioGRID) [PMID 36470425]; CCDC120 (IntAct/BioGRID) [PMID 28514442, 33961781]; CFTR (IntAct) [PMID 36012204]; CIT (BioGRID) [PMID 31586073]; COL10A1 (BioGRID) [PMID 33961781]; COL1A1 (IntAct) [PMID 26848503]; COL8A1 (BioGRID) [PMID 33961781]; COL8A2 (BioGRID) [PMID 26186194, 28514442, 33961781]; COLQ (IntAct/BioGRID) [PMID 28514442, 33961781]; CPSF6 (BioGRID) [PMID 33961781, 35271311]; CSTF2T (IntAct/BioGRID) [PMID 28514442, 33961781]; DISC1 (IntAct/BioGRID) [PMID 29961565]; EDA (IntAct/BioGRID) [PMID 26186194, 28514442, 33961781]; EMID1 (IntAct/BioGRID) [PMID 28514442, 33961781]; FAM163A (BioGRID) [PMID 33961781]; FAM20C (BioGRID) [PMID 32149426]; FBXO6 (BioGRID) [PMID 22268729, 32409323].
CRTAP interacts with FIP1L1 (IntAct/BioGRID) [PMID 26496610]; GAS2L1 (BioGRID) [PMID 33961781]; GEMIN2 (BioGRID) [PMID 33961781]; GPN1 (BioGRID) [PMID 22863883]; GRB10 (IntAct/BioGRID) [PMID 31980649]; HK1 (BioGRID) [PMID 31536960]; HNRNPH1 (BioGRID) [PMID 26760575]; HRG (BioGRID) [PMID 33961781]; HSCB (IntAct/BioGRID) [PMID 28380382]; IDS (BioGRID) [PMID 33961781]; IKZF4 (BioGRID) [PMID 33961781]; INAVA (IntAct/BioGRID) [PMID 28514442, 33961781]; KIF14 (BioGRID) [PMID 31586073]; MBIP (IntAct/BioGRID) [PMID 26186194, 28514442, 33961781]; MGARP (BioGRID) [PMID 31536960]; MIA3 (IntAct/BioGRID) [PMID 26186194, 28514442, 33961781]; MIR1-1 (BioGRID) [PMID 28431233]; MIR10B (BioGRID) [PMID 28431233]; MIR128-1 (BioGRID) [PMID 28431233]; MIR138-2 (BioGRID) [PMID 28431233]; MIR140 (BioGRID) [PMID 28431233]; MIR16-1 (BioGRID) [PMID 28431233]; MIR16-2 (BioGRID) [PMID 28431233]; MIR17 (BioGRID) [PMID 28431233]; MIR18A (BioGRID) [PMID 28431233].
CRTAP interacts with MIR199A2 (BioGRID) [PMID 28431233]; MIR19A (BioGRID) [PMID 28431233]; MIR19B1 (BioGRID) [PMID 28431233]; MIR200B (BioGRID) [PMID 28431233]; MIR200C (BioGRID) [PMID 28431233]; MIR20A (BioGRID) [PMID 28431233]; MIR9-1 (BioGRID) [PMID 28431233]; MIR9-2 (BioGRID) [PMID 28431233]; MIR9-3 (BioGRID) [PMID 28431233]; MIR92A1 (BioGRID) [PMID 28431233]; MIRLET7B (BioGRID) [PMID 28431233]; MIRLET7E (BioGRID) [PMID 28431233]; MIRLET7F2 (BioGRID) [PMID 28431233]; MIRLET7G (BioGRID) [PMID 28431233]; MIRLET7I (BioGRID) [PMID 28431233]; MYO10 (BioGRID) [PMID 36861887]; NBR1 (BioGRID) [PMID 33545068]; NID2 (IntAct/BioGRID) [PMID 30021884]; NUDT21 (IntAct/BioGRID) [PMID 26496610]; NUPR1 (BioGRID) [PMID 32780723]; OGT (BioGRID) [PMID 32994395]; P3H1 (IntAct/BioGRID) [PMID 26344197, 28514442, 30021884, 33961781, 35831314]; PACSIN2 (BioGRID) [PMID 35831314]; PLEKHA4 (BioGRID) [PMID 31091453]; POLR2B (BioGRID) [PMID 35831314].
CRTAP interacts with PRC1 (BioGRID) [PMID 31586073]; PRELID1 (BioGRID) [PMID 33961781]; PRG2 (BioGRID) [PMID 33961781]; PRKN (BioGRID) [PMID 35256949, 35509820]; RAD18 (BioGRID) [PMID 31076518]; RIPPLY3 (IntAct/BioGRID) [PMID 33961781, 35914814]; RNPS1 (IntAct/BioGRID) [PMID 26496610]; RPN2 (BioGRID) [PMID 36168628]; SF3B4 (BioGRID) [PMID 35271311]; SH3GL1 (BioGRID) [PMID 22863883]; SH3GLB2 (BioGRID) [PMID 22863883]; SMR3B (BioGRID) [PMID 33961781]; SNRPA (BioGRID) [PMID 35271311]; SNRPF (BioGRID) [PMID 35271311]; SNRPN (IntAct/BioGRID) [PMID 28514442, 33961781]; SP100 (BioGRID) [PMID 22863883]; STUB1 (HPRD) [PMID 16275660]; SURF2 (BioGRID) [PMID 22863883]; TES (BioGRID) [PMID 28378594]; TGOLN2 (BioGRID) [PMID 35696571]; TMEM106B (BioGRID) [PMID 33545068]; TMEM87A (BioGRID) [PMID 33961781]; TNIP2 (BioGRID) [PMID 27609421]; TOM1L1 (BioGRID) [PMID 22863883]; TRIM25 (BioGRID) [PMID 29117863].
CRTAP interacts with TRIM67 (BioGRID) [PMID 36215168]; TSC22D4 (IntAct/BioGRID) [PMID 26186194, 28514442, 33961781]; VHL (BioGRID) [PMID 21942715]; VPS26A (IntAct/BioGRID) [PMID 26496610]; VPS37D (IntAct/BioGRID) [PMID 28514442, 33961781]; WDR48 (IntAct/BioGRID) [PMID 19615732]; ZNF397 (BioGRID) [PMID 33961781]; ZNHIT1 (BioGRID) [PMID 33961781].